# histone deubiquitination

Organism: Homo sapiens
Source: Harmonizome dataset GO Biological Process Annotations 2015
Set type: biological process

The modification of histones by removal of ubiquitin groups. (Gene Ontology, GO_0016578)

Genes (20):
TAF10, MYSM1, SUPT3H, ASXL1, UIMC1, USP16, USP21, ENY2, USP22, USP49, USP51, BRCC3, USP15, KAT2A, USP3, USP7, TRRAP, BAP1, ATXN7, ATXN7L3

Link: http://amigo.geneontology.org/amigo/term/GO:0016578
